# aldehyde-lyase activity

Organism: Arabidopsis thaliana
Source: Gene Ontology annotations
Aspect: molecular function
Evidence codes: IBA biological aspect of ancestor; IEA electronic annotation

Catalysis of the cleavage of a C-C bond in a molecule containing a hydroxyl group and a carbonyl group to form two smaller molecules, each being an aldehyde or a ketone.

Genes annotated directly (3):
- AT1G18270 (ketose-bisphosphate aldolase class-II family protein): enables, IEA
- ALL1 (aldolase like): enables, IBA
- AT4G10750 (Phosphoenolpyruvate carboxylase family protein): enables, IBA

Further genes annotated to more specific terms (21):
- AT1G73050 (Glucose-methanol-choline (GMC) oxidoreductase family protein)
- AT4G02610 (Aldolase-type TIM barrel family protein)
- AT5G17380 (Thiamine pyrophosphate dependent pyruvate decarboxylase family protein)
- DPL1 (dihydrosphingosine phosphate lyase)
- FBA1 (fructose-bisphosphate aldolase 1)
- FBA2 (fructose-bisphosphate aldolase 2)
- FBA4 (Aldolase superfamily protein)
- FBA5 (Aldolase superfamily protein)
- FBA6 (Aldolase superfamily protein)
- FBA7 (Aldolase superfamily protein)
- FBA8 (Aldolase superfamily protein)
- FOLB1 (Dihydroneopterin aldolase)
- FOLB2 (Dihydroneopterin aldolase)
- FOLB3 (Dihydroneopterin aldolase)
- HTH (Glucose-methanol-choline (GMC) oxidoreductase family protein)
- MES5 (methyl esterase 5)
- PDE345 (Aldolase superfamily protein)
- SPP1
- THA1 (threonine aldolase 1)
- THA2 (threonine aldolase 2)
- TSA1

Identifier: GO:0016832
Parent terms: is a carbon-carbon lyase activity
Child terms with annotated genes: dihydroneopterin aldolase activity (3); fructose-bisphosphate aldolase activity (8); threonine aldolase activity (2); sphinganine-1-phosphate aldolase activity (2); indole-3-glycerol-phosphate lyase activity (2); mandelonitrile lyase activity (3); 2-hydroxyacyl-CoA lyase activity (1)
